Organism: Mus musculus
Source: MSigDB 2026.2.Mm, Mammalian Phenotype Ontology

Members (23):
- Ptger4 (prostaglandin E receptor 4 (subtype EP4))
- Lif (leukemia inhibitory factor)
- Fgg (fibrinogen gamma chain)
- Serpine2 (serine (or cysteine) peptidase inhibitor, clade E, member 2)
- Prf1 (perforin 1 (pore forming protein))
- Crp (C-reactive protein, pentraxin-related)
- Hrg (histidine-rich glycoprotein)
- Il1r1 (interleukin 1 receptor, type I)
- Il6 (interleukin 6)
- Il1rn (interleukin 1 receptor antagonist)
- Gpr21 (G protein-coupled receptor 21)
- Ptpn6 (protein tyrosine phosphatase, non-receptor type 6)
- Plau (plasminogen activator, urokinase)
- Saa3 (serum amyloid A 3)
- Plat (plasminogen activator, tissue)
- Plg (plasminogen)
- Fga (fibrinogen alpha chain)
- Tfpi (tissue factor pathway inhibitor)
- Creb3l3 (cAMP responsive element binding protein 3-like 3)
- Il6ra (interleukin 6 receptor, alpha)
- Bmal1 (basic helix-loop-helix ARNT like 1)
- Yod1 (YOD1 deubiquitinase)
- Phex (phosphate regulating endopeptidase homolog, X-linked)

Gene set: MP_ABNORMAL_ACUTE_PHASE_PROTEIN_LEVEL
deviation from the normal levels of the series of proteins found in the blood shortly after infection and which participate in the early phases of host defense against infection
Exact source: MP:0010211
